GO term: all-trans-retinol dehydrogenase (NAD+) activity
Species: Danio rerio
Database: Gene Ontology annotations
Description: Catalysis of the reaction: all-trans-retinol--[retinol-binding protein] + NAD+ = all-trans-retinal--[retinol-binding protein] + H+ + NADH. Recognizes the substrate both in free form and when bound to cellular-retinol-binding-protein (CRBP1), but has higher affinity for the bound form.
Identifier: GO:0004745
Parent terms: is a alcohol dehydrogenase (NAD+) activity
Aspect: molecular function
Evidence codes: IBA biological aspect of ancestor; IEA electronic annotation; ISS sequence or structural similarity

Genes annotated directly (2):
- rdh8b (retinol dehydrogenase 8b): enables, IBA
- sdr16c5a (short chain dehydrogenase/reductase family 16C, member 5a): enables, IEA

Shown not to apply (2):
- akr1a1a (aldo-keto reductase family 1, member A1a (aldehyde reductase)): enables, ISS
- akr1a1b (aldo-keto reductase family 1, member A1b (aldehyde reductase)): enables, ISS
